Organism: Danio rerio
Source: FishEnrichr library GO Biological Process 2018
Set type: genes annotated to a Gene Ontology biological process

Genes (49):
ablim1a, ablim1b, aif1l, arl13b, atp6v0d1, cby1, cdc14aa, cdc14b, cdc42, cdk20, cep120, cep131, cibar1, cobl, cplane2, daw1, dnah6, dync2h1, ezrb, fibpb, fmnl3, hs3st1l2, hs3st3l, ift80, ift88,
lect2.1, lrrc61, mkks, poc1b, rer1, sept2, septin3, septin6, septin8a, septin8b, septin9a, septin9b, si:dkey-224e22, srgap2, tmem231, tmem67, trpc1, tsc1a, tubb4bb, wdr5, zgc:112294, zgc:63587, zgc:77752, znf703

Set: ehd1b
